JNK cascade
Drosophila melanogaster, Gene Ontology annotations

A MAPK cascade containing at least the JNK (MAPK8) MAP kinase. It starts with the activation of JUN3K (a MAPK3K), which activates JNKK a MAP2K), which in turn activates JNK. The cascade can also contain an additional tier: the upstream MAP4K. The kinases in each tier phosphorylate and activate the kinases in the downstream tier. The JNK cascade is activated by stress signals, as well as by G protein-coupled receptors, growth factors, and cytokines, and results in cellular responses such as cell proliferation, cell differentiation, apoptosis and inflammation.

Identifier: GO:0007254
Synonyms: c-Jun N-terminal kinase cascade; MAPK8 cascade
Parent terms: is a MAPK cascade
Aspect: biological process
Evidence codes: IBA biological aspect of ancestor; IDA direct assay; IEA electronic annotation; IGI genetic interaction; IMP mutant phenotype; ISA sequence alignment; ISS sequence or structural similarity; TAS traceable author statement

Genes annotated directly (20):
- Aplip1 (APPL-interacting protein 1): involved in, ISA PMID:11912189
- Ask1 (Apoptotic signal-regulating kinase 1): involved in, IDA PMID:12198495; IMP PMID:16451733; IDA PMID:21878507; IMP PMID:21878507; 2 more
- bsk (basket): involved in, IDA (part of vascular endothelial growth factor receptor signaling pathway) PMID:15457211; IMP PMID:36222503; IDA PMID:8946915; IDA (part of antibacterial humoral response) PMID:8946915; 2 more
- Btk (Bruton tyrosine kinase): involved in, TAS PMID:12147138
- Gadd45 (Growth arrest and DNA damage-inducible 45): involved in, IGI with hep PMID:18039880
- hep (hemipterous): involved in, IMP PMID:15457211; IMP PMID:16451733; IGI with Mkk4 PMID:19888449; IDA (part of antibacterial humoral response) PMID:8946915; 2 more
- hppy (happyhour): involved in, IDA PMID:21364671
- Jra (Jun-related antigen): involved in, IGI with bsk PMID:9224721; IGI with hep PMID:9224721; IGI with Rac1 PMID:9224721; IMP PMID:9224721
- lic (licorne): involved in, IMP PMID:30770795; IDA PMID:30847993
- Mekk1 (Mekk1): involved in, IMP PMID:16451733
- Mkk4 (MAP kinase kinase 4): involved in, IGI with hep PMID:19888449; IGI with egr PMID:19888449; IDA PMID:9584193
- msn (misshapen): involved in, IGI with Traf4 PMID:10021364; IGI with bsk PMID:9694801; IGI with hep PMID:9694801; IMP PMID:9694801
- Mtl (Mig-2-like): involved in, IMP PMID:15936337
- puc (puckered): involved in, IMP PMID:9472024
- Rac1 (Rac1): involved in, IMP PMID:15936337; IEA
- Rac2 (Rac2): involved in, IMP PMID:15936337; IEA
- Shark (SH2 ankyrin repeat kinase): involved in, IGI with Jra PMID:10716948; IMP PMID:10716948
- slpr (slipper): involved in, IGI with Jra PMID:11825878; IGI with Rac1 PMID:11825878; IGI with puc PMID:11825878; IMP PMID:12504027; 3 more
- Tak1 (TGF-beta activated kinase 1): involved in, IGI with bsk PMID:10757786; IGI with hep PMID:10757786; IMP PMID:16451733; IBA
- Takl1 (Tak1-like 1): involved in, IBA
